Organism: Homo sapiens
Source: GenCC gene-disease validity submissions

Genes (1):
- BBS2 (Bardet-Biedl syndrome 2): strong (autosomal recessive, Labcorp Genetics (formerly Invitae)) PMID:248348 PMID:251406; definitive (autosomal recessive, G2P) PMID:25541840

Disease: retinitis pigmentosa 74
Identifier: MONDO:0014692
